Organism: Homo sapiens
Source: MSigDB 2026.2.Hs, GO biological process

Members (14):
CYFIP1 PRMT8 ITSN1 BAIAP2 CTTNBP2 PDXP AGAP1 RHOA RAPGEF2 STRN4 CAMKV AMOT RHOB EGLN1

Set: GOBP_REGULATION_OF_MODIFICATION_OF_POSTSYNAPTIC_STRUCTURE
regulation of modification of postsynaptic structure
Exact source: GO:0099159
